Transcription factor: ZSCAN22 (zinc finger and SCAN domain containing 22) (part 2 of 3)
Species: Homo sapiens
Database: TFLink, small- and large-scale evidence

Targets, continued:
GPS1, GPS2, GPSM2, GPSM3, GPT2, GPX1, GPX3, GPX4, GRAMD1A, GRAMD1B, GRAMD1C, GRAMD2B, GRB10, GRB2, GRID2IP, GRIK5, GRIP1, GRIPAP1, GRK3, GRK4, GRK5, GRK6, GRM2, GRM3, GRM8,
GRN, GRPEL1, GRPEL2, GRSF1, GRWD1, GSE1, GSG1L, GSK3A, GSK3B, GSPT1, GSR, GSS, GSTA4, GSTCD, GSTK1, GSTZ1, GSX1, GTF2A1, GTF2A2, GTF2E1, GTF2E2, GTF2F1, GTF2F2, GTF2H1, GTF2H2C,
GTF2H3, GTF2H4, GTF2I, GTF3A, GTF3C2, GTF3C3, GTF3C5, GTF3C6, GTPBP1, GTPBP10, GTPBP2, GTPBP3, GTPBP4, GTPBP6, GTPBP8, GTSE1, GUCD1, GUCY1A2, GUCY1B1, GUK1, GULP1, GUSB, GVQW3, GXYLT1, GXYLT2,
GYG1, GYS1, GZF1, H1-0, H1-4, H2AC12, H2AC25, H2AC7, H2AX, H2AZ1, H2AZ2, H2BC12, H2BC13, H2BC15, H2BC26, H2BC4, H3-3A, H3C1, H4C1, HABP4, HACD1, HACD2, HACD3, HACE1, HACL1,
HACL2, HAPLN1, HAPLN2, HAPSTR1, HARBI1, HARS1, HARS2, HASPIN, HAT1, HAUS2, HAUS5, HAVCR2, HAX1, HBEGF, HBP1, HBS1L, HCFC1, HCFC1R1, HCFC2, HCRTR2, HDAC10, HDAC11, HDAC3, HDAC4, HDAC5,
HDAC6, HDAC7, HDAC8, HDDC2, HDDC3, HDGF, HDGFL2, HDHD2, HDHD3, HDHD5, HDIP1, HDLBP, HEATR1, HEATR6, HEBP1, HEBP2, HECTD3, HECTD4, HECW2, HEG1, HELB, HELZ, HELZ2, HEMK1, HEMK2,
HERC1, HERC3, HERC4, HERC5, HERPUD1, HERPUD2, HES1, HES4, HES6, HES7, HEXA, HEXB, HEXD, HEXIM1, HEXIM2, HEY1, HEY2, HFM1, HGH1, HGS, HGSNAT, HHATL, HHEX, HHIP, HIBCH,
HIC1, HIF1A, HIF1AN, HIF3A, HIGD2A, HIGD2B, HIKESHI, HINFP, HINT1, HINT2, HIP1, HIP1R, HIPK1, HIPK3, HIRA, HIRIP3, HIVEP1, HIVEP2, HIVEP3, HK1, HK2, HLA-A, HLA-B, HLA-DMA, HLA-DPA1,
HLA-DPB1, HLA-DQA1, HLA-F, HLTF, HLX, HMBOX1, HMCN1, HMG20A, HMG20B, HMGA2, HMGB1, HMGB2, HMGCL, HMGCR, HMGCS1, HMGN2, HMGN3, HMGXB3, HMGXB4, HMMR, HMOX1, HMOX2, HMSD, HMX1, HMX3,
HNRNPA0, HNRNPA1, HNRNPA2B1, HNRNPA3, HNRNPAB, HNRNPC, HNRNPD, HNRNPDL, HNRNPF, HNRNPH1, HNRNPH2, HNRNPH3, HNRNPK, HNRNPL, HNRNPLL, HNRNPM, HNRNPU, HNRNPUL1, HNRNPUL2, HNRNPUL2-BSCL2, HOGA1, HOMER1, HOMER2, HOMEZ, HOOK1,
HOOK2, HOOK3, HOPX, HOXA1, HOXA13, HOXA7, HOXA9, HOXB13, HOXB2, HOXB6, HOXC13, HOXC4, HOXC5, HOXC6, HOXD11, HOXD13, HOXD3, HOXD8, HP1BP3, HPCA, HPCAL1, HPCAL4, HPF1, HPRT1, HPS4,
HPS5, HPS6, HPSE, HRAS, HRCT1, HROB, HS1BP3, HS2ST1, HS3ST3A1, HS3ST3B1, HS3ST5, HS6ST3, HSCB, HSD11B1L, HSD11B2, HSD17B10, HSD17B13, HSD17B14, HSD17B4, HSD17B6, HSD17B7, HSD17B8, HSDL1, HSDL2, HSF2,
HSF2BP, HSF4, HSP90AA1, HSP90AB1, HSP90B1, HSPA13, HSPA1A, HSPA1B, HSPA2, HSPA6, HSPA8, HSPA9, HSPB3, HSPB6, HSPB7, HSPB9, HSPBAP1, HSPBP1, HSPD1, HSPE1, HSPE1-MOB4, HSPG2, HTATSF1, HTD2, HTR2B,
HTR7, HTRA2, HTRA3, HTT, HUNK, HUS1, HUWE1, HYAL2, HYAL3, HYCC1, HYCC2, HYI, HYOU1, IAH1, IARS1, IBA57, IBTK, ICAM3, ICE1, ICE2, ID2, ID3, ID4, IDE, IDH1,
IDH3A, IDH3B, IDH3G, IDI1, IDNK, IDS, IER2, IER3IP1, IER5, IFFO1, IFFO2, IFI27L1, IFI27L2, IFI30, IFIH1, IFIT1, IFNAR1, IFNAR2, IFNGR1, IFRD1, IFRD2, IFT122, IFT140, IFT172, IFT20,
IFT22, IFT25, IFT27, IFT38, IFT46, IFT54, IFT56, IFT70A, IFT74, IFT88, IFTAP, IGBP1, IGDCC3, IGDCC4, IGF1R, IGF2, IGF2BP2, IGF2BP3, IGFBP2, IGFL4, IGHA2, IGHMBP2, IGKC, IGLON5, IGSF21,
IGSF3, IGSF9B, IK, IKBIP, IKBKB, IKZF2, IKZF3, IKZF4, IKZF5, IL10RA, IL11RA, IL12B, IL13RA1, IL15RA, IL17RA, IL17RB, IL17RC, IL17REL, IL1R1, IL1RN, IL23A, IL2RG, IL4I1, IL5, IL5RA,
IL6, ILF2, ILF3, ILK, ILKAP, ILRUN, IMMP1L, IMMP2L, IMP3, IMP4, IMPA2, IMPACT, IMPDH1, IMPDH2, INCA1, ING1, ING2, ING3, ING4, ING5, INHA, INHBE, INIP, INKA1, INKA2,
INO80, INO80B, INO80B-WBP1, INO80C, INO80D, INO80E, INPP1, INPP4A, INPP5A, INPP5B, INPP5E, INPP5F, INPP5J, INPP5K, INPPL1, INSIG1, INSIG2, INSM2, INSR, INSYN1, INSYN2A, INTS1, INTS10, INTS12, INTS13,
INTS14, INTS15, INTS2, INTS3, INTS4, INTS5, INTS6, INTS6L, INTS7, INTS9, INTU, INVS, IP6K1, IP6K2, IPCEF1, IPO11, IPO13, IPO4, IPO5, IPO7, IPO8, IPO9, IPPK, IQANK1, IQCB1,
IQCC, IQCE, IQCH, IQGAP1, IQGAP2, IQGAP3, IQSEC1, IQSEC2, IQUB, IRAK1BP1, IREB2, IRF1, IRF2, IRF2BP1, IRF2BPL, IRF3, IRF5, IRF6, IRF9, IRS2, IRS4, IRX3, IRX4, IRX5, ISCA1,
ISCA2, ISCU, ISG15, ISG20, ISG20L2, ISL1, ISL2, ISLR2, ISM1, ISOC1, ISOC2, IST1, ITFG1, ITFG2, ITGA2, ITGA2B, ITGA3, ITGA5, ITGA7, ITGAE, ITGAV, ITGB1, ITGB1BP1, ITGB2, ITGB3BP,
ITGB5, ITGB8, ITIH1, ITK, ITPA, ITPK1, ITPKB, ITPKC, ITPR1, ITPR3, ITPRID2, ITPRIP, ITSN1, ITSN2, IVD, IVNS1ABP, IWS1, IZUMO1, IZUMO4, JADE1, JADE2, JADE3, JAGN1, JAKMIP2, JAML,
JAZF1, JKAMP, JMJD1C, JMJD4, JMJD6, JMJD8, JMY, JOSD1, JOSD2, JPT1, JPT2, JRK, JRKL, JSRP1, JTB, JUN, JUP, KALRN, KANK1, KANK2, KANK3, KANSL1, KANSL1L, KANSL3, KANTR,
KARS1, KAT14, KAT2A, KAT2B, KAT5, KAT6A, KAT6B, KAT7, KAT8, KATNA1, KATNAL1, KATNAL2, KATNB1, KATNBL1, KATNIP, KAZALD1, KAZN, KBTBD2, KBTBD3, KBTBD4, KBTBD6, KBTBD7, KBTBD8, KCMF1, KCNA1,
KCNA3, KCNA5, KCNAB2, KCNB1, KCNB2, KCNC3, KCNC4, KCND2, KCND3, KCNG1, KCNG3, KCNH1, KCNH2, KCNH3, KCNH6, KCNH8, KCNIP2, KCNJ10, KCNJ11, KCNJ2, KCNJ4, KCNJ5-AS1, KCNK1, KCNK4, KCNK5,
KCNMA1, KCNMB4, KCNN3, KCNQ5, KCNS3, KCTD1, KCTD10, KCTD11, KCTD12, KCTD13, KCTD15, KCTD16, KCTD2, KCTD20, KCTD21, KCTD3, KCTD5, KCTD7, KCTD8, KCTD9, KDELR1, KDELR2, KDM1A, KDM1B, KDM2A,
KDM2B, KDM3A, KDM3B, KDM4A, KDM4B, KDM4C, KDM4D, KDM5A, KDM5C, KDM6A, KDM6B, KDM7A, KDSR, KEAP1, KGD4, KHDC1, KHDC4, KHDRBS1, KHK, KHNYN, KHSRP, KIAA0040, KIAA0232, KIAA0319, KIAA0319L,
KIAA0408, KIAA0513, KIAA0586, KIAA0753, KIAA0825, KIAA1143, KIAA1191, KIAA1328, KIAA1586, KIAA1671, KIAA1958, KIAA2013, KICS2, KIF11, KIF13A, KIF14, KIF15, KIF17, KIF18A, KIF1A, KIF1B, KIF1C, KIF20A, KIF20B, KIF21A,
KIF22, KIF23, KIF26A, KIF27, KIF2C, KIF3A, KIF3B, KIF3C, KIF4A, KIF5A, KIF5C, KIF6, KIF9, KIFBP, KIFC1, KIFC2, KIFC3, KIN, KIRREL1, KIRREL3, KITLG, KIZ, KLC1, KLC2, KLC3,
KLC4, KLF10, KLF13, KLF16, KLF4, KLF7, KLHDC10, KLHDC2, KLHDC3, KLHDC4, KLHDC8A, KLHDC9, KLHL10, KLHL11, KLHL12, KLHL17, KLHL18, KLHL20, KLHL21, KLHL22, KLHL23, KLHL24, KLHL25, KLHL26, KLHL27,
KLHL28, KLHL3, KLHL32, KLHL36, KLHL42, KLHL5, KLHL7, KLHL8, KLHL9, KLK1, KLK4, KLK6, KLK8, KLLN, KLRG2, KMT2A, KMT2B, KMT2C, KMT2D, KMT2E, KMT5A, KMT5B, KMT5C, KNL1, KNSTRN,
KNTC1, KPNA2, KPNA3, KPNA4, KPNA5, KPNA6, KPNB1, KPTN, KRABD3, KRABD4, KRABD5, KRAS, KRCC1, KREMEN1, KREMEN2, KRI1, KRR1, KRT10, KRT10-AS1, KRT18, KRT19, KRT24, KRT75, KRT8, KRTAP4-1,
KRTAP4-12, KRTAP4-2, KRTAP4-4, KRTAP4-5, KRTAP5-5, KRTCAP2, KRTCAP3, KRTDAP, KSR1, KSR2, KTI12, KXD1, KYAT1, KYAT3, L3HYPDH, L3MBTL1, L3MBTL2, L3MBTL3, LACC1, LACTB, LACTB2, LAMA4, LAMB1, LAMB2, LAMB3,
LAMC1, LAMC2, LAMP1, LAMP2, LAMTOR1, LAMTOR2, LAMTOR3, LAMTOR4, LAMTOR5, LANCL2, LAPTM4A, LARGE1, LARGE2, LARP1, LARP1B, LARP4, LARP4B, LARP6, LARP7, LARS1, LARS2, LAS1L, LASP1, LATS1, LAYN,
LBHD1, LBR, LBX1, LCA5, LCK, LCOR, LCORL, LCTL, LDAF1, LDAH, LDB1, LDHA, LDHB, LDHC, LDHD, LDLR, LDLRAD4, LEF1, LEKR1, LEMD1, LEMD2, LEMD3, LENG1, LENG8, LEO1,
LEPROTL1, LETM1, LETM2, LETMD1, LGALS1, LGALS3BP, LGALS8, LGALSL, LGI4, LGMN, LGR4, LGR5, LHB, LHFPL2, LHFPL5, LHFPL6, LHPP, LHX1, LHX2, LHX6, LHX9, LIG1, LIG3, LIG4, LIMA1,
LIMCH1, LIMD1, LIMD2, LIMK2, LIMS1, LIN28B, LIN37, LIN52, LIN54, LIN7C, LINC02693, LINGO1, LINS1, LIPA, LIPG, LIPH, LIX1L, LLGL1, LLGL2, LLPH, LMAN1, LMAN2, LMAN2L, LMBR1, LMBR1L,
LMBRD1, LMBRD2, LMCD1, LMF1, LMF2, LMLN, LMNA, LMNB1, LMNB2, LMNTD1, LMO1, LMO4, LMOD1, LMTK1, LMTK2, LMX1B, LNP1, LNPEP, LNPK, LNX2, LOC102724159, LOC102724594, LOC441493, LONP1, LONP2,
LONRF1, LOX, LOXL1, LPCAT3, LPCAT4, LPIN2, LPP, LPXN, LRAT, LRATD2, LRBA, LRCH1, LRCH4, LRFN3, LRFN4, LRGUK, LRIF1, LRIG1, LRIG2, LRIG3, LRP10, LRP11, LRP12, LRP1B, LRP6,
LRP8, LRPPRC, LRR1, LRRC1, LRRC10B, LRRC14, LRRC23, LRRC27, LRRC3, LRRC34, LRRC37A3, LRRC37B, LRRC4, LRRC41, LRRC42, LRRC45, LRRC46, LRRC47, LRRC49, LRRC52, LRRC57, LRRC58, LRRC59, LRRC74B, LRRC75B,
LRRC8A, LRRC8B, LRRC8C, LRRC9, LRRCC1, LRRFIP2, LRRIQ1, LRRIQ3, LRRK2, LRRN1, LRRN2, LRRTM4, LRSAM1, LRTOMT, LRWD1, LSG1, LSM10, LSM11, LSM14A, LSM3, LSM4, LSM5, LSM7, LSR, LSS,
LTA4H, LTAP1, LTBP2, LTBP3, LTBP4, LTBR, LTN1, LTV1, LUC7L, LUC7L2, LUC7L3, LURAP1, LURAP1L, LUZP1, LXN, LY6K, LYAR, LYNX1, LYPD3, LYPD5, LYPLA1, LYPLA2, LYPLAL1, LYRM1, LYRM7,
LYRM9, LYSET, LYSMD1, LYSMD3, LYST, LZIC, LZTR1, LZTS2, LZTS3, MACF1, MACIR, MACO1, MACROD2, MACROH2A1, MAD1L1, MAD2L1BP, MAD2L2, MADCAM1, MAEL, MAF1, MAFA, MAFF, MAFG, MAFK, MAGED1,
MAGED2, MAGEF1, MAGI1, MAGI3, MAGIX, MAGOH, MAGOHB, MAGT1, MAIP1, MAK, MALSU1, MALT1, MAML1, MAML2, MAML3, MAMSTR, MAN1A1, MAN1A2, MAN1C1, MAN2A1, MAN2A2, MAN2C1, MANBAL, MANEAL, MANF,
MANSC1, MAOA, MAP1A, MAP1B, MAP1LC3B, MAP1S, MAP2K1, MAP2K2, MAP2K3, MAP2K5, MAP2K7, MAP3K10, MAP3K11, MAP3K12, MAP3K13, MAP3K14, MAP3K20, MAP3K21, MAP3K3, MAP3K5, MAP3K6, MAP3K7CL, MAP3K8, MAP3K9, MAP4,
MAP4K1, MAP4K2, MAP4K3, MAP4K5, MAP9, MAPK11, MAPK14, MAPK1IP1L, MAPK6, MAPK7, MAPK8, MAPK8IP1, MAPK9, MAPKAP1, MAPKAPK3, MAPKBP1, MAPRE2, MAPRE3, MAPT, MARCHF10, MARCHF2, MARCHF3, MARCHF4, MARCHF5, MARCHF6,
MARCHF8, MARCKS, MARF1, MARK1, MARK2, MARK3, MARK4, MARS1, MARS2, MARVELD1, MARVELD2, MARVELD3, MASP2, MAST1, MAST2, MAST4, MASTL, MAT2A, MAT2B, MATCAP1, MATCAP2, MATK, MATR3, MAU2, MAVS,
MAX, MAZ, MBD1, MBD2, MBD3, MBD3L1, MBD4, MBD5, MBD6, MBIP, MBLAC1, MBLAC2, MBNL1, MBNL2, MBNL3, MBOAT1, MBOAT2, MBOAT7, MBP, MBTD1, MBTPS1, MBTPS2, MCAM, MCAT, MCC,
MCCC1, MCF2L2, MCFD2, MCIDAS, MCM10, MCM2, MCM3, MCM3AP, MCM4, MCM5, MCM6, MCM7, MCM8, MCM9, MCMBP, MCOLN1, MCOLN2, MCOLN3, MCPH1, MCRIP1, MCRIP2, MCTP1, MCTS1, MCU, MDC1,
MDFIC, MDGA1, MDH1, MDH2, MDM2, MDM4, MDN1, MDP1, ME2, MEA1, MECOM, MECP2, MECR, MED1, MED10, MED11, MED12, MED12L, MED13, MED14, MED16, MED17, MED18, MED20, MED21,
MED23, MED24, MED25, MED26, MED27, MED29, MED4, MED6, MED7, MED8, MED9, MEF2A, MEF2B, MEF2C, MEF2D, MEGF6, MEGF8, MEGF9, MEIOC, MEIS1, MEIS2, MEMO1, MEN1, MEOX1, MERTK,
MESD, MESP1, MET, METAP1, METAP2, METRNL, METTL1, METTL13, METTL14, METTL15, METTL16, METTL17, METTL18, METTL21A, METTL22, METTL23, METTL25, METTL25B, METTL26, METTL27, METTL2A, METTL2B, METTL3, METTL4, METTL5,
METTL6, METTL8, METTL9, MEX3A, MEX3B, MEX3C, MFAP1, MFAP3, MFAP4, MFGE8, MFHAS1, MFN2, MFNG, MFSD1, MFSD11, MFSD8, MGA, MGAT1, MGAT2, MGAT4A, MGAT4B, MGAT5, MGLL, MGME1, MGRN1,
MGST3, MIA2, MIA3, MIB1, MIB2, MICAL1, MICAL3, MICALL1, MICALL2, MICB, MICOS10, MICOS10-NBL1, MICOS13, MICU1, MICU2, MICU3, MID1, MIDEAS, MIDN, MIEF1, MIEF2, MIER1, MIER2, MIER3, MIF4GD,
MIGA1, MIGA2, MIIP, MINDY1, MINDY2, MINDY3, MINK1, MIPEP, MIR1915HG, MIR9-1HG, MIS18A, MIS18BP1, MISP3, MITD1, MITF, MIX23, MKKS, MKLN1, MKNK1, MKNK2, MKRN1, MKRN2, MKRN2OS, MKRN3, MKS1,
MKX, MLEC, MLF1, MLH1, MLLT1, MLLT10, MLLT3, MLLT6, MLST8, MLX, MLYCD, MMAB, MMACHC, MMADHC, MMD, MMP15, MMP16, MMP24OS, MMP28, MMS19, MMUT, MN1, MNAT1, MND1, MNMIP1,
MNS1, MNT, MNX1, MOAP1, MOB1A, MOB3A, MOB3B, MOB4, MOCOS, MOCS2, MOGS, MOK, MON1A, MON2, MORC3, MORC4, MORF4L2, MORN1, MORN2, MORN4, MORN5, MOSPD1, MOSPD2, MOSPD3, MOXD1,
MPC1, MPC2, MPDU1, MPHOSPH8, MPHOSPH9, MPI, MPLKIP, MPND, MPP1, MPP2, MPP3, MPRIP, MPST, MPV17L2, MPZL1, MPZL3, MR1, MRAS, MRC2, MRFAP1, MRFAP1L1, MRI1, MRM1, MRM2, MRM3,
MRNIP, MRO, MROH1, MROH8, MRPL1, MRPL10, MRPL11, MRPL12, MRPL14, MRPL15, MRPL16, MRPL17, MRPL18, MRPL19, MRPL2, MRPL20, MRPL21, MRPL22, MRPL24, MRPL3, MRPL30, MRPL32, MRPL33, MRPL34, MRPL35,
MRPL37, MRPL39, MRPL4, MRPL40, MRPL41, MRPL42, MRPL43, MRPL44, MRPL45, MRPL46, MRPL47, MRPL48, MRPL49, MRPL50, MRPL51, MRPL53, MRPL54, MRPL55, MRPL58, MRPL9, MRPS10, MRPS11, MRPS12, MRPS14, MRPS15,
MRPS16, MRPS17, MRPS18A, MRPS18B, MRPS2, MRPS21, MRPS22, MRPS24, MRPS26, MRPS27, MRPS28, MRPS30, MRPS31, MRPS33, MRPS34, MRPS35, MRPS5, MRPS6, MRPS7, MRPS9, MRTFA, MRTFB, MRTO4, MSANTD4, MSH2,
MSH3, MSH5, MSH6, MSL1, MSL2, MSL3, MSLNL, MSMO1, MSMP, MSN, MSRA, MSRB1, MSRB2, MSTO1, MSX1, MTA2, MTA3, MTAP, MTARC2, MTCH1, MTCH2, MTCL1, MTCL2, MTCP1, MTDH,
MTERF1, MTERF2, MTERF4, MTF1, MTF2, MTFMT, MTFR1, MTFR1L, MTFR2, MTG1, MTHFD1, MTHFD1L, MTHFD2, MTHFD2L, MTHFR, MTHFS, MTHFSD, MTIF2, MTLN, MTM1, MTMR1, MTMR14, MTMR2, MTMR3, MTMR4,
MTMR7, MTMR8, MTMR9, MTNAP1, MTNR1B, MTO1, MTOR, MTPN, MTR, MTRES1, MTREX, MTRF1, MTRF1L, MTRFR, MTRR, MTSS2, MTTP, MTUS1, MTUS2, MTX1, MTX3, MUC1, MUCL1, MUL1, MUS81,
MVB12A, MVD, MVK, MXD1, MXD4, MXI1, MXRA8, MYADM, MYB, MYBBP1A, MYBL1, MYBPC1, MYBPC2, MYC, MYCBP, MYCBP2, MYDGF, MYEF2, MYEOV, MYG1, MYH10, MYH14, MYH9, MYL11, MYL12A,
MYL12B, MYL5, MYL6, MYL6B, MYLIP, MYO10, MYO15B, MYO18A, MYO19, MYO1A, MYO1B, MYO1C, MYO1D, MYO1E, MYO3A, MYO5A, MYO5B, MYO5C, MYO7A, MYO9A, MYOCD, MYOM2, MYOM3, MYRIP, MYSM1,
MYT1L, MZT2A, MZT2B, N4BP1, N4BP2L2, N4BP3, NAA10, NAA15, NAA16, NAA20, NAA25, NAA30, NAA35, NAA38, NAA40, NAA50, NAA60, NAA80, NAALAD2, NAB1, NABP1, NABP2, NACA, NACAD, NAE1,
NAF1, NAGK, NAGPA, NAIF1, NALF1, NANOS1, NANS, NAP1L1, NAP1L2, NAPA, NAPB, NAPEPLD, NAPG, NAPRT, NARF, NARS1, NARS2, NASP, NAT1, NAT10, NAT9, NAV1, NAV2, NAXD, NBAS,
NBDY, NBEA, NBEAL1, NBEAL2, NBL1, NBN, NBPF1, NBPF11, NBPF12, NBPF14, NBPF15, NBPF19, NBPF3, NBR1, NCAM1, NCAPD2, NCAPG2, NCAPH, NCAPH2, NCBP1, NCBP2, NCBP2AS2, NCBP2L, NCBP3, NCCRP1,
NCDN, NCK1, NCKAP1, NCKAP1L, NCKAP5L, NCOA1, NCOA2, NCOA3, NCOA4, NCOA5, NCOA7, NCOR1, NCOR2, NCR3LG1, NCSTN, NDC1, NDC80, NDE1, NDEL1, NDFIP2, NDOR1, NDRG2, NDRG3, NDRG4, NDST1,
NDST3, NDST4, NDUFA11, NDUFA12, NDUFA13, NDUFA2, NDUFA3, NDUFA6, NDUFA7, NDUFA8, NDUFA9, NDUFAB1, NDUFAF1, NDUFAF2, NDUFAF3, NDUFAF5, NDUFAF6, NDUFAF7, NDUFAF8, NDUFB1, NDUFB10, NDUFB11, NDUFB3, NDUFB4, NDUFB5,
NDUFB6, NDUFB7, NDUFB8, NDUFB9, NDUFC1, NDUFC2, NDUFC2-KCTD14, NDUFS2, NDUFS3, NDUFS4, NDUFS5, NDUFS7, NDUFS8, NDUFV1, NDUFV3, NECAB3, NECAP1, NECAP2, NECTIN1, NECTIN2, NECTIN3, NEDD4, NEDD4L, NEGR1, NEIL1,
NEIL2, NEK1, NEK10, NEK11, NEK2, NEK4, NEK7, NEK9, NELFA, NELFE, NEMP1, NEMP2, NENF, NEO1, NES, NET1, NETO2, NEU1, NEU3, NEURL1B, NEURL2, NEURL4, NEUROD1, NEUROD2, NEUROD4,
NEUROG1, NEXN, NF1, NF2, NFAT5, NFATC2IP, NFATC3, NFATC4, NFE2L1, NFE2L2, NFIB, NFIC, NFKB1, NFKB2, NFKBIB, NFKBIL1, NFKBIZ, NFRKB, NFS1, NFX1, NFXL1, NFYA, NFYB, NFYC, NGDN,
NGEF, NGLY1, NGRN, NHEJ1, NHERF1, NHLRC2, NHLRC4, NHP2, NHSL1, NHSL2, NIBAN1, NID2, NIF3L1, NIM1K, NIN, NIP7, NIPA1, NIPAL1, NIPAL3, NIPSNAP1, NIPSNAP2, NIT1, NIT2, NKAIN1, NKAIN2,
NKAIN4, NKAP, NKIRAS1, NKIRAS2, NKTR, NKX2-1, NKX2-2, NKX3-2, NKX6-1, NLE1, NLGN1, NLGN2, NLK, NLN, NLRC5, NLRP1, NLRP6, NLRX1, NMB, NME1, NME2, NME5, NME6, NME7, NME9,
NMNAT1, NMRAL1, NMRK1, NMT1, NMT2, NMUR1, NOB1, NOC3L, NOC4L, NOCT, NOD1, NOG, NOL10, NOL11, NOL12, NOL3, NOL4, NOL4L, NOL7, NOL8, NOL9, NOM1, NOMO1, NOMO2, NOMO3,
NONO, NOP10, NOP14, NOP16, NOP2, NOP53, NOP56, NOPCHAP1, NOS1AP, NOSIP, NOTCH1, NOTCH2, NOTCH2NLA, NOTUM, NOVA1, NOVA2, NOXA1, NPAS2, NPC1, NPC2, NPDC1, NPEPPS, NPHP1, NPHP4, NPHS1,
NPIPB2, NPL, NPLOC4, NPM1, NPR1, NPRL2, NPRL3, NPTN, NPTX2, NPW, NQO1, NQO2, NR1D1, NR1D2, NR1H2, NR1H3, NR2C1, NR2C2, NR2C2AP, NR2E1, NR2F1, NR2F2, NR3C1, NR3C2, NR4A1,
NR4A2, NRBF2, NRBP1, NRBP2, NRCAM, NRDE2, NREP, NRF1, NRG1, NRG2, NRGN, NRIP1, NRL, NRM, NRN1L, NRP1, NRP2, NRSN2, NRXN1, NRXN2, NRXN3, NSA2, NSD3, NSDHL, NSFL1C,
NSG1, NSG2, NSL1, NSMAF, NSMCE1, NSMCE2, NSMCE4A, NSMF, NSRP1, NSUN2, NSUN3, NSUN4, NSUN5, NT5C, NT5C3A, NT5C3B, NT5DC2, NT5DC3, NT5M, NTAN1, NTAQ1, NTF3, NTF4, NTHL1, NTMT1,
NTN3, NTN4, NTNG1, NTNG2, NTPCR, NTRK1, NTS, NUAK2, NUB1, NUBP1, NUBP2, NUBPL, NUCB1, NUCB2, NUCKS1, NUDCD1, NUDCD2, NUDCD3, NUDT1, NUDT10, NUDT11, NUDT13, NUDT15, NUDT16, NUDT16L1,
NUDT18, NUDT19, NUDT2, NUDT21, NUDT22, NUDT3, NUDT5, NUDT6, NUDT8, NUDT9, NUF2, NUFIP1, NUFIP2, NUMA1, NUMB, NUMBL, NUP107, NUP133, NUP153, NUP155, NUP160, NUP188, NUP214, NUP35, NUP37,
NUP42, NUP43, NUP54, NUP58, NUP62, NUP88, NUP93, NUP98, NUPR1, NUS1, NUSAP1, NUTF2, NUTM1, NVL, NXF1, NXPE3, NXPH3, NXT1, NYAP1, OAF, OARD1, OAZ1, OAZ3, OBSCN-AS1, OBSL1,
OCEL1, OCIAD1, OCLN, OCRL, ODAD1, ODAD3, ODAD4, ODF2, OGA, OGDH, OGFOD1, OGFOD2, OGFOD3, OGFR, OGG1, OGT, OIP5, OLA1, OLFM2, OLIG1, OLIG2, OMA1, ONECUT2, OPA1, OPN3,
OPRL1, OPTN, OR2M5, ORAI1, ORAI3, ORC1, ORC2, ORC3, ORC4, ORMDL2, ORMDL3, OS9, OSBP, OSBP2, OSBPL10, OSBPL11, OSBPL1A, OSBPL2, OSBPL3, OSBPL5, OSBPL6, OSBPL7, OSBPL8, OSBPL9, OSCAR,
OSCP1, OSGEP, OSGEPL1, OSGIN1, OSGIN2, OSMR, OST4, OSTC, OSTF1, OSTM1, OTOG, OTUB1, OTUB2, OTUD1, OTUD3, OTUD4, OTUD5, OTULIN, OTX1, OVCA2, OVOL2, OXA1L, OXCT1, OXGR1, OXLD1,
OXR1, OXSM, OXSR1, P2RX4, P2RX5, P2RX6, P3H1, P3H3, P3H4, P4HA1, P4HA2, P4HB, PA2G4, PAAF1, PAAT, PABIR1, PABIR2, PABIR3, PABPC1, PABPC4, PABPN1, PACC1, PACRGL, PACS1, PACS2,
PACSIN1, PACSIN2, PADI1, PAF1, PAFAH1B1, PAFAH1B2, PAFAH1B3, PAFAH2, PAGR1, PAIP1, PAIP2B, PAK1, PAK1IP1, PAK4, PAK5, PALB2, PALD1, PALLD, PALM3, PALS1, PALS2, PAM, PAM16, PAMR1, PAN2,
PAN3, PANK1, PANK2, PANK3, PANK4, PAPOLA, PAPSS1, PAPSS2, PAQR4, PAQR8, PAQR9, PARD3B, PARD6A, PARG, PARK7, PARL, PARN, PARP1, PARP11, PARP12, PARP6, PARP8, PARPBP, PARS2, PARVA,
PARVB, PASK, PATL1, PATL2, PATZ1, PAWR, PAX3, PAX6, PAX9, PAXBP1, PAXX, PBDC1, PBK, PBLD, PBRM1, PBX1, PBX2, PBX3, PBXIP1, PC, PCBP1, PCBP2, PCBP3, PCCA, PCCB,
PCDH18, PCDH7, PCDH8, PCDH9, PCDHAC1, PCDHAC2, PCDHB2, PCDHGC3, PCED1A, PCED1B, PCF11, PCGF1, PCGF5, PCID2, PCIF1, PCK2, PCLAF, PCM1, PCMT1, PCMTD1, PCMTD2, PCNA, PCNP, PCNX1, PCNX2,
PCNX3, PCOLCE, PCOLCE2, PCP4L1, PCSK1, PCSK4, PCSK5, PCSK6, PCSK7, PCYOX1, PCYOX1L, PCYT1A, PDAP1, PDCD10, PDCD11, PDCD2, PDCD2L, PDCD4, PDCD5, PDCD6, PDCD6IP, PDCL, PDCL3, PDE10A, PDE11A,
PDE1B, PDE2A, PDE3A, PDE4A, PDE4B, PDE4C, PDE4D, PDE4DIP, PDE5A, PDE6D, PDE7A, PDE7B, PDE8A, PDE8B, PDF, PDGFA, PDGFB, PDGFC, PDGFD, PDHB, PDHX, PDIA4, PDIA5, PDIA6, PDIK1L,
PDK2, PDK3, PDK4, PDLIM2, PDLIM5, PDP1, PDP2, PDPK1, PDPN, PDRG1, PDS5A, PDS5B, PDSS1, PDX1, PDXDC1, PDXK, PDXP, PDZD11, PDZD2, PDZD7, PDZD8, PDZRN3, PEA15, PEAK1, PEDS1,
PEDS1-UBE2V1, PELI3, PELP1, PEMT, PER1, PER2, PER3, PES1, PET100, PET117, PEX1, PEX10, PEX11B, PEX11G, PEX12, PEX13, PEX14, PEX16, PEX19, PEX2, PEX26, PEX3, PEX5, PEX6, PFAS,
PFDN2, PFDN5, PFDN6, PFKFB2, PFKFB3, PFKFB4, PFKL, PFKM, PFKP, PFN1, PFN2, PFN4, PGAM1, PGAM5, PGAP1, PGAP2, PGBD1, PGBD2, PGBD3, PGBD4, PGBD5, PGBDF, PGCKA1, PGD, PGK1,
PGLS, PGM2, PGP, PGPEP1, PGRMC1, PGRMC2, PGS1, PHACTR3, PHACTR4, PHAF1, PHAX, PHB1, PHB2, PHC1, PHC2, PHC3, PHETA1, PHF1, PHF10, PHF12, PHF13, PHF19, PHF20, PHF20L1, PHF21A,
PHF21B, PHF23, PHF3, PHF6, PHF7, PHF8, PHGDH, PHIP, PHKA1, PHKB, PHKG2, PHLDB1, PHLDB2, PHLDB3, PHLPP2, PHOSPHO1, PHOSPHO2, PHPT1, PHRF1, PHTF2, PHYH, PHYHIP, PI4K2A, PI4K2B, PI4KA,
PI4KB, PIANP, PIAS1, PIAS2, PIAS3, PIAS4, PIBF1, PICALM, PICK1, PIDD1, PIERCE1, PIERCE2, PIEZO1, PIEZO2, PIF1, PIGA, PIGB, PIGBOS1, PIGC, PIGF, PIGG, PIGK, PIGL, PIGM, PIGN,
PIGO, PIGP, PIGQ, PIGS, PIGT, PIGU, PIGV, PIK3AP1, PIK3C3, PIK3CA, PIK3CB, PIK3CD, PIK3IP1, PIK3R1, PIK3R2, PIK3R3, PIK3R4, PIKFYVE, PIM1, PIM2, PIM3, PIMREG, PIN1, PIN4, PINK1,
PINX1, PIP4K2B, PIP4P1, PIP4P2, PIP5K1A, PIP5KL1, PIPOX, PIR, PISD, PITHD1, PITPNB, PITPNC1, PITPNM1, PITRM1, PITX1, PITX2, PIWIL2, PJA1, PJA2, PKD1, PKD1L2, PKD2, PKD2L2, PKDCC, PKIA,
PKIB, PKIG, PKM, PKMYT1, PKN1, PKN3, PKNOX1, PKNOX2, PKP2, PLA2G15, PLA2G3, PLA2G4C, PLA2G6, PLAA, PLAAT3, PLAC8, PLAG1, PLAGL2, PLAT, PLAUR, PLCB2, PLCB4, PLCD3, PLCE1, PLCG1,
PLCH1, PLCL1, PLCXD1, PLCXD2, PLD3, PLD5, PLEC, PLEKHA1, PLEKHA3, PLEKHA4, PLEKHA5, PLEKHA6, PLEKHA8, PLEKHB1, PLEKHB2, PLEKHF1, PLEKHF2, PLEKHG1, PLEKHG2, PLEKHG4, PLEKHG4B, PLEKHG5, PLEKHH1, PLEKHH2, PLEKHH3,
PLEKHJ1, PLEKHM1, PLEKHM3, PLEKHO2, PLGRKT, PLIN3, PLK1, PLLP, PLOD1, PLOD3, PLP2, PLPBP, PLPP3, PLPP5, PLPP6, PLRG1, PLS1, PLS3, PLSCR3, PLSCR4, PLTP, PLXDC1, PLXDC2, PLXNA2, PLXNA4,
PLXNB1, PLXNB2, PLXNB3, PLXNC1, PLXND1, PM20D2, PMEL, PMEPA1, PMF1, PML, PMM1, PMM2, PMP22, PMPCA, PMPCB, PMS2, PMVK, PNKD, PNKP, PNMA2, PNMT, PNN, PNP, PNPLA3, PNPLA6,
PNPLA7, PNPLA8, PNPO, PNPT1, PNRC1, PNRC2, POC1A, POC1B, POC1B-GALNT4, PODNL1, PODXL, POFUT1, POFUT2, POFUT4, POGK, POGLUT1, POGLUT3, POGZ, POLA2, POLB, POLD1, POLD2, POLD3, POLD4, POLDIP2,
POLE, POLE3, POLE4, POLG, POLG2, POLH, POLI, POLK, POLL, POLM, POLQ, POLR1A, POLR1C, POLR1D, POLR1G, POLR1H, POLR2A, POLR2B, POLR2C, POLR2D, POLR2E, POLR2F, POLR2H, POLR2I, POLR2J,
POLR2J3, POLR2K, POLR2M, POLR3A, POLR3B, POLR3C, POLR3D, POLR3E, POLR3F, POLR3G, POLR3GL, POLR3H, POLR3K, POLRMT, POM121, POM121C, POMGNT1, POMGNT2, POMP, POMT1, POMT2, PON2, POP1, POP4, POP5,
POP7, POPDC1, POR, PORCN, POT1, POU2F2, POU3F1, POU3F2, POU4F2, POU6F2, PPA1, PPAN, PPARD, PPARGC1A, PPARGC1B, PPAT, PPCDC, PPCS, PPFIA1, PPFIA2, PPFIA3, PPFIBP1, PPHLN1, PPIA, PPIB,
PPIC, PPID, PPIE, PPIF, PPIG, PPIH, PPIL1, PPIL3, PPIL4, PPIL6, PPIP5K2, PPM1A, PPM1B, PPM1D, PPM1E, PPM1F, PPM1G, PPM1H, PPM1K, PPM1L, PPM1N, PPOX, PPP1CA, PPP1CB, PPP1CC,
PPP1R10, PPP1R11, PPP1R12A, PPP1R12B, PPP1R12C, PPP1R13L, PPP1R14B, PPP1R14C, PPP1R15B, PPP1R16A, PPP1R2, PPP1R21, PPP1R37, PPP1R3B, PPP1R3D, PPP1R3E, PPP1R3F, PPP1R7, PPP1R8, PPP1R9B, PPP2CA, PPP2CB, PPP2R1A, PPP2R1B, PPP2R2A,
PPP2R2C, PPP2R2D, PPP2R3A, PPP2R3B, PPP2R3C, PPP2R5A, PPP2R5B, PPP2R5C, PPP2R5D, PPP3CA, PPP3CB, PPP4C, PPP4R1, PPP4R2, PPP4R3A, PPP4R3B, PPP4R4, PPP5C, PPP5D1P, PPP6C, PPP6R1, PPP6R3, PPT2, PPTC7, PQBP1,
PRADC1, PRAF2, PRC1, PRCP, PRDM1, PRDM10, PRDM11, PRDM15, PRDM16, PRDM4, PRDM8, PRDX1, PRDX2, PRDX3, PRDX5, PRDX6, PREB, PRELID1, PRELID2, PREPL, PREX1, PRH1, PRICKLE1, PRICKLE4, PRIM1,
PRIM2, PRIMA1, PRIMPOL, PRKAA1, PRKAB1, PRKAB2, PRKACA, PRKACB, PRKAG2, PRKAR2B, PRKCA, PRKCB, PRKCE, PRKCH, PRKCI, PRKCQ, PRKCSH, PRKCZ, PRKD3, PRKDC, PRKG1, PRKRIP1, PRMT1, PRMT2, PRMT2IP,
PRMT6, PRMT7, PRMT9, PROC, PROCA1, PROCR, PROK2, PRORP, PROSER2, PROSER3, PROX1, PRP4K, PRPF18, PRPF19, PRPF3, PRPF31, PRPF38A, PRPF38B, PRPF39, PRPF4, PRPF40A, PRPF40B, PRPF6, PRPF8, PRPS2,
PRPSAP1, PRPSAP2, PRR11, PRR13, PRR14, PRR14L, PRR15, PRR16, PRR3, PRR34, PRR36, PRR4, PRR5L, PRRC1, PRRC2A, PRRC2C, PRRG2, PRRT1, PRRT2, PRSS12, PRSS16, PRSS27, PRSS35, PRSS36, PRTG,
PRUNE1, PRUNE2, PRXL2B, PSAT1, PSCA, PSD, PSD2, PSD3, PSEN1, PSEN2, PSENEN, PSKH1, PSMA1, PSMA2, PSMA3, PSMA4, PSMA5, PSMA6, PSMA7, PSMB1, PSMB3, PSMB4, PSMB5, PSMB6, PSMB7,
PSMB8, PSMB9, PSMC1, PSMC2, PSMC3, PSMC3IP, PSMC4, PSMC5, PSMD1, PSMD10, PSMD11, PSMD12, PSMD13, PSMD14, PSMD2, PSMD3, PSMD4, PSMD6, PSMD7, PSMD8, PSME1, PSME2, PSME3, PSME3IP1, PSME4,
PSMF1, PSMG1, PSMG2, PSMG3, PSMG4, PSPC1, PSPH, PSRC1, PSTK, PSTPIP2, PTBP1, PTBP2, PTCD1, PTCD2, PTCD3, PTCH1, PTDSS2, PTEN, PTER, PTGER1, PTGER4, PTGES3, PTGES3L, PTGFRN, PTGR2,
PTGR3, PTGS2, PTHLH, PTK2, PTK2B, PTK6, PTK7, PTMA, PTMS, PTOV1, PTP4A1, PTP4A2, PTPA, PTPDC1, PTPN1, PTPN11, PTPN12, PTPN13, PTPN14, PTPN21, PTPN4, PTPN9, PTPRB, PTPRD, PTPRF,
PTPRG, PTPRH, PTPRM, PTPRS, PTRH1, PTRH2, PTRHD1, PTS, PTTG1, PTTG1IP, PUF60, PUM1, PUM2, PUM3, PURA, PURB, PURG, PUS1, PUS10, PUS3, PUS7L, PVR, PWP1, PWWP2A, PWWP3A,
PXDC1, PXK, PXMP2, PXMP4, PXT1, PYCR2, PYCR3, PYGB, PYGL, PYGO1, PYM1, PYROXD1, PYURF, QARS1, QDPR, QKI, QNG1, QPCTL, QRFP, QRFPR, QRSL1, QSER1, QSOX1, QTGAL, QTRT1,
QTRT2, R3HCC1, R3HCC1L, R3HDM1, R3HDM2, RAB10, RAB11A, RAB11B, RAB11FIP3, RAB11FIP4, RAB11FIP5, RAB12, RAB14, RAB18, RAB1A, RAB1B, RAB21, RAB22A, RAB23, RAB24, RAB26, RAB27A, RAB27B, RAB28, RAB29,
RAB2B, RAB30, RAB31, RAB33A, RAB33B, RAB34, RAB35, RAB39A, RAB39B, RAB3A, RAB3B, RAB3C, RAB3D, RAB3IP, RAB40B, RAB40C, RAB43, RAB4A, RAB4B, RAB5A, RAB5B, RAB5C, RAB5IF, RAB6A, RAB6B,
RAB6C, RAB7A, RAB8A, RAB8B, RAB9A, RABAC1, RABEP1, RABEP2, RABEPK, RABGAP1, RABGAP1L, RABGEF1, RABGGTA, RABIF, RABL2B, RABL3, RABL6, RAC1, RAC3, RACGAP1, RAD1, RAD17, RAD18, RAD21, RAD21L1,
RAD23A, RAD23B, RAD50, RAD51, RAD51AP2, RAD51C, RAD51D, RAD52, RAD54B, RAD54L, RAD9A, RAD9B, RADX, RAE1, RAF1, RAG1, RAG2, RAI14, RALA, RALB, RALBP1, RALGAPA1, RALGAPA2, RALGAPB, RALGDS,
RALGPS1, RALGPS2, RALY, RALYL, RAN, RANBP1, RANBP2, RANBP6, RANBP9, RANGAP1, RAP1A, RAP1B, RAP1GAP2, RAP1GDS1, RAP2A, RAP2B, RAPGEF5, RAPH1, RARA, RARG, RARS1, RARS2, RASA1, RASA3, RASA4,
RASAL2, RASD1, RASEF, RASGEF1B, RASGRP1, RASGRP4, RASL10B, RASSF10, RASSF4, RASSF5, RAVER1, RAVER2, RB1, RBAK, RBAK-RBAKDN, RBBP4, RBBP5, RBBP6, RBBP7, RBBP9, RBFA, RBFOX2, RBFOX3, RBIS, RBKS,
RBL1, RBL2, RBM10, RBM12, RBM14, RBM15, RBM17, RBM20, RBM22, RBM23, RBM24, RBM27, RBM28, RBM3, RBM33, RBM34, RBM39, RBM4, RBM42, RBM43, RBM45, RBM48, RBM4B, RBM5, RBM6,
RBM7, RBM8A, RBMS2, RBMS3, RBMXL1, RBPJ, RBSN, RBX1, RC3H1, RC3H2, RCAN1, RCAN2, RCAN3, RCBTB2, RCC1L, RCC2, RCCD1, RCHY1, RCL1, RCN1, RCN2, RCOR1, RCOR2, RCOR3, RDH10
